Set: dpp6
Organism: Homo sapiens
Source: Harmonizome dataset GeneRIF Biological Term Annotations
Set type: biological term
Association: gene-biological term associations from literature-supported statements describing functions of genes
Measurement: association by literature curation
dipeptidyl-peptidase 6. This gene encodes a single-pass type II membrane protein that is a member of the peptidase S9B family of serine proteases. This protein has no detectable protease activity, most likely due to the absence of the conserved serine residue normally present in the catalytic domain of serine proteases. However, it does bind specific voltage-gated potassium channels and alters their expression and biophysical properties. Variations in this gene may be associated with susceptibility to amyotrophic lateral sclerosis and with idiopathic ventricular fibrillation. Alternative splicing results in multiple transcript variants. [provided by RefSeq, Mar 2014] (NCBI Entrez Gene Database, 1804)

Genes (4):
DPP6 ID4 KCND2 SPHKAP
